Organism: Macaca mulatta
Source: Gene Ontology annotations
Aspect: biological process
Evidence codes: IBA biological aspect of ancestor; IEA electronic annotation; ISS sequence or structural similarity

Genes annotated directly (6):
- ADO (2-aminoethanethiol dioxygenase): involved in, IBA; IEA
- EPAS1 (endothelial PAS domain protein 1): involved in, IBA; IEA
- FAM162A (family with sequence similarity 162 member A): involved in, IBA; IEA
- HIF1A (hypoxia inducible factor 1 subunit alpha): involved in, IEA; IBA
- NGB (neuroglobin): involved in, IEA; ISS
- PTGIS (prostaglandin I2 synthase): involved in, IEA; ISS

Genes annotated directly: involved in, IEA (44):
- ACAA2 (acetyl-CoA acyltransferase 2)
- ADAM8 (ADAM metallopeptidase domain 8)
- ANGPT4 (angiopoietin 4)
- BAD (BCL2 associated agonist of cell death)
- CCND2 (cyclin D2)
- CITED2 (Cbp/p300 interacting transactivator with Glu/Asp rich carboxy-terminal domain 2)
- COXFA4L2 (cytochrome c oxidase hypoxia associated subunit FA4L2)
- CPEB2 (cytoplasmic polyadenylation element binding protein 2)
- FABP1 (fatty acid binding protein 1)
- FMN2 (formin 2)
- GATA6 (GATA binding protein 6)
- HP1BP3 (heterochromatin protein 1 binding protein 3)
- HYOU1 (hypoxia up-regulated 1)
- LMNA (lamin A/C)
- MDM2 (MDM2 proto-oncogene)
- MDM4 (MDM4 regulator of p53)
- MT3 (metallothionein 3)
- MTOR (mechanistic target of rapamycin kinase)
- MYC (MYC proto-oncogene, bHLH transcription factor)
- NDRG1 (N-myc downstream regulated 1)
- NFE2L2 (NFE2 like bZIP transcription factor 2)
- NKX3-1 (NK3 homeobox 1)
- NOP53 (NOP53 ribosome biogenesis factor)
- NOTCH1 (notch receptor 1)
- NPEPPS (aminopeptidase puromycin sensitive)
- P4HB (prolyl 4-hydroxylase subunit beta)
- PGK1 (phosphoglycerate kinase 1)
- PIN1 (peptidylprolyl cis/trans isomerase, NIMA-interacting 1)
- PINK1 (PTEN induced kinase 1)
- PTGS2 (prostaglandin-endoperoxide synthase 2)
- RGCC (regulator of cell cycle)
- RORA (RAR related orphan receptor A)
- SFRP1 (secreted frizzled related protein 1)
- SIRT1 (sirtuin 1)
- SIRT2 (sirtuin 2)
- SLC8A3 (solute carrier family 8 member A3)
- SUV39H1 (SUV39H1 histone lysine methyltransferase)
- SUV39H2 (SUV39H2 histone lysine methyltransferase)
- TBL2 (transducin beta like 2)
- TERT (telomerase reverse transcriptase)
- TGFB1 (transforming growth factor beta 1)
- TP53 (tumor protein p53)
- UBQLN1 (ubiquilin 1)
- ZFP36L1 (ZFP36 ring finger protein like 1)

Genes annotated directly: involved in, IBA (5):
- CA3 (carbonic anhydrase 3)
- EGLN1 (egl-9 family hypoxia inducible factor 1)
- EGLN2 (egl-9 family hypoxia inducible factor 2)
- EGLN3 (egl-9 family hypoxia inducible factor 3)
- HIF3A (hypoxia inducible factor 3 subunit alpha)

Further genes annotated to more specific terms (3):
- PDK1 (pyruvate dehydrogenase kinase 1)
- PDK3 (pyruvate dehydrogenase kinase 3)
- ATF2 (activating transcription factor 2)

GO term: cellular response to hypoxia
Any process that results in a change in state or activity of a cell (in terms of movement, secretion, enzyme production, gene expression, etc.) as a result of a stimulus indicating lowered oxygen tension. Hypoxia, defined as a decline in O2 levels below normoxic levels of 20.8 - 20.95%, results in metabolic adaptation at both the cellular and organismal level.
Identifier: GO:0071456
Synonyms: cellular response to hypoxic stress; cellular response to lowered oxygen tension
Parent terms: is a response to hypoxia; is a cellular response to stress; is a cellular response to decreased oxygen levels
Child terms with annotated genes: hypoxia-inducible factor-1alpha signaling pathway (2); intrinsic apoptotic signaling pathway in response to hypoxia (1)
